protein phosphatase binding
Schizosaccharomyces pombe, Gene Ontology annotations

Binding to a protein phosphatase.

Identifier: GO:0019903
Parent terms: is a phosphatase binding
Child terms with annotated genes: protein phosphatase 1 binding (1)
Aspect: molecular function
Evidence codes: IEA electronic annotation

Genes annotated directly (1):
- ekc1 (protein phosphatase regulatory subunit Ekc1): enables, IEA

Further genes annotated to more specific terms (1):
SPOM_SPAC6B12.13
